Gene set: mitotic G2/M transition checkpoint (GO:0044818)
Species: Caenorhabditis elegans
Database: WormEnrichr library GO Biological Process 2018
Set type: genes annotated to a Gene Ontology biological process

Genes (11):
cdc-6, chk-1, him-6, hpr-17, hus-1, lrr-1, mre-11, msh-6, mus-101, orc-1, R02C2.1
